# Basal epithelial cell, Airway, Lung Adenocarcinoma

Organism: Homo sapiens
Source: CellMarker 2.0
Tissue: Airway
Condition: Lung Adenocarcinoma

Marker genes (1):
- KRT17 (keratin 17): experiment (PMID 33571124)

Cell Ontology: CL:0002327
Papers: Decoding the multicellular ecosystem of lung adenocarcinoma manifested as pulmonary subsolid nodules by single-cell RNA sequencing. Science advances 2021 (PMID 33571124)
